Organism: Mus musculus
Source: miEAA, TransmiR Transcription factors precursor

microRNAs (63):
- mmu-let-7e
- mmu-let-7f-2
- mmu-mir-12194
- mmu-mir-12197
- mmu-mir-124-1
- mmu-mir-125a
- mmu-mir-128-2
- mmu-mir-130a
- mmu-mir-135b
- mmu-mir-146b
- mmu-mir-181c
- mmu-mir-181d
- mmu-mir-182
- mmu-mir-183
- mmu-mir-1951
- mmu-mir-1955
- mmu-mir-290a
- mmu-mir-291a
- mmu-mir-291b
- mmu-mir-292a
- mmu-mir-293
- mmu-mir-294
- mmu-mir-295
- mmu-mir-3061
- mmu-mir-3063
- mmu-mir-3078
- mmu-mir-3097
- mmu-mir-30c-1
- mmu-mir-30e
- mmu-mir-3108
- mmu-mir-3113
- mmu-mir-346
- mmu-mir-5114
- mmu-mir-5125
- mmu-mir-5617
- mmu-mir-5621
- mmu-mir-6236
- mmu-mir-6374
- mmu-mir-6405
- mmu-mir-686
- mmu-mir-6896
- mmu-mir-6910
- mmu-mir-6927
- mmu-mir-6934
- mmu-mir-6948
- mmu-mir-6993
- mmu-mir-6998
- mmu-mir-7005
- mmu-mir-7020
- mmu-mir-7027
- mmu-mir-7059
- mmu-mir-7069
- mmu-mir-707
- mmu-mir-7074
- mmu-mir-7229
- mmu-mir-7235
- mmu-mir-7655
- mmu-mir-7675
- mmu-mir-7a-1
- mmu-mir-8100
- mmu-mir-96
- mmu-mir-98
- mmu-mir-99b

microRNA set: Ell3
